Increased CD21low B cell proportion
Homo sapiens, Human Phenotype Ontology gene annotations

Increased proportion relative to B-lymphocytes of a subset of B lymphocytes characterized by dim/low levels of CD21, i.e., CD21-/low, in flow cytometry, and additionally enriched in autoreactive clones as determined for instance by clonse showing rheumatoid factor (anti-IgG) reactivity and antibodies recognizing cytoplasmic and to a lesser extent nuclear structures.

Identifier: HP:0033207
Synonyms: Increased proportion autoreactive unresponsive CD21-/low B cells
Parent terms: is a Abnormal B cell subset distribution

Genes with this phenotype in their diseases (4):
- MAN2B2 (mannosidase alpha class 2B member 2): Congenital disorder of glycosylation, type 1EE (OMIM:621140, 1/1)
- RASGRP1 (RAS guanyl releasing protein 1): immunodeficiency 64 (OMIM:618534, 2/2)
- PRKCD (protein kinase C delta): autoimmune lymphoproliferative syndrome, type III caused by mutation in PRKCD (OMIM:615559, 1/1)
- IRF4 (interferon regulatory factor 4): immunodeficiency 131 (OMIM:621097, 3/3)
